rhodopsin kinase activity
Danio rerio, Gene Ontology annotations

Catalysis of the reaction: ATP + rhodopsin = ADP + phosphorhodopsin.

Identifier: GO:0050254
Synonyms: rhodopsin kinase (phosphorylating) activity
Parent terms: is a G protein-coupled receptor kinase activity
Aspect: molecular function
Evidence codes: IBA biological aspect of ancestor; IDA direct assay; IEA electronic annotation; ISS sequence or structural similarity

Genes annotated directly (2):
- grk7a (G protein-coupled receptor kinase 7a): enables, IDA PMID:16787417; IEA; IBA
- grk7b (G protein-coupled receptor kinase 7b): enables, IDA PMID:16787417; IEA; ISS; IBA

Genes annotated directly: enables, IEA (4):
grk4, grk5, grk5l, grk6
